Organism: Sus scrofa
Source: Gene Ontology annotations
Aspect: molecular function
Evidence codes: IBA biological aspect of ancestor; IEA electronic annotation

Genes annotated directly (1):
- PRIM1 (DNA primase subunit 1): enables, IEA; IBA

Genes annotated directly: enables, IEA (6):
A0A8W4FE12 POLR1B POLR1H POLR2H POLRMT PRIMPOL

Genes annotated directly: contributes to, IBA | enables, IEA (18):
POLR2C, POLR2A, POLR2E, A0A287BNZ4, F1SBB9, POLR2I, POLR2K, LOC100156985, POLR3K, POLR1D, POLR3A, POLR2L, POLR2F, POLR3B, POLR2J, POLR1C, POLR2B, POLR1A

GO term: DNA-directed RNA polymerase activity
Catalysis of the reaction: nucleoside triphosphate + RNA(n) = diphosphate + RNA(n+1). Utilizes a DNA template, i.e. the catalysis of DNA-template-directed extension of the 3'-end of an RNA strand by one nucleotide at a time. Can initiate a chain 'de novo'.
Identifier: GO:0003899
Parent terms: is a 5'-3' RNA polymerase activity
